Macrophage markers(Mus musculus)
Mus musculus (genes given as human orthologs), Harmonizome dataset WikiPathways Pathways

Link: http://www.wikipathways.org/instance/WP2271_r69962
Set type: pathway

Genes (9):
LYZ CD68 CD83 RAC2 CD163 CD74 F3 CD86 CD14
